DisGeNET Gene-Disease Associations
Organism: Homo sapiens
Source: Harmonizome
Gene-disease associations sourced from curated repositories, GWAS catalogues, animal models and the scientific literature

## Narcotic Abuse
Genes: BMPER, C9, CES1, NAV3, PENK, TTC9

## Thoracic Myelopathy
Genes: HSF4

## Fetal Cardiomyopathy
Genes: NF1

## Periarticular Osteoporosis
Genes: IL6

## Sarcoma Of Ovary
Genes: KIT, SMARCB1, TP53

## Candida Endophthalmitis
Genes: CARD9

## Chromosome 3, Monosomy 3P
Genes: SRGAP3

## Recurrent Herpes Simplex Infection Of Eye
Genes: FBXW7, RPS23

## Extraovarian Endometriosis
Genes: CTNNB1, SFRP2

## Primary Hypomagnesemia (Disorder)
Genes: CLDN16, FXYD2, TRPM6

## Ring Chromosome 20 Syndrome
Genes: CHRNA4, CTSA, KCNQ2

## Lamellar Macular Hole
Genes: GAD1, PLXNA2, SLC50A1, UCN3

## Recurrent Childhood Medulloblastoma
Genes: BMI1, KHDRBS3

## Sexual Nondevelopment
Genes: KISS1, KISS1R

## Congenital Pulmonary Arteriovenous Malformation
Genes: ACVRL1, ENG, PTPN14, SMAD4

## Yeast Infection
Genes: TLR2, VEGFA

## Multicystic Encephalomalacia
Genes: MTHFR

## Epidural Abscess, Spinal
Genes: ALB

## Pleural Sarcomatoid Mesothelioma
Genes: MUC4

## Metastatic Parathyroid Cancer
Genes: CDC73, RET

## Pelvic Bone Exostoses
Genes: ATP7A, EXT1, EXT2

## Dysplastic Erythropoesis
Genes: STEAP3

## Trichorhinophalangeal Dysplasia
Genes: TRPS1

## Fecal Peritonitis
Genes: A2M, CRH, POMC

## Thymic Mucoepidermoid Carcinoma
Genes: MAML2

## Deficiency Of Succinate-Coa Ligase
Genes: SUCLA2

## Bone Xanthoma
Genes: LDLR

## 17,20-Lyase Deficiency, Isolated
Genes: CYP17A1

## Congenital Absence Of Jaw
Genes: GLI3, IRF6, OTX2, PRRX1, TWIST1

## Uncomplicated Alcohol Withdrawal
Genes: SLC6A3

